Organism: Dictyostelium discoideum
Source: Gene Ontology annotations
Aspect: molecular function
Evidence codes: IBA biological aspect of ancestor

Genes annotated directly: enables, IBA (4):
- gnt15 (hypothetical protein)
- gnt14 (hypothetical protein)
- gnt12 (hypothetical protein)
- gnt13 (hypothetical protein)

GO term: glucuronosyltransferase activity
Catalysis of the reaction: glucuronate acceptor + UDP-alpha-D-glucuronate = acceptor beta-D-glucuronoside + H+ + UDP.
Identifier: GO:0015020
Parent terms: is a UDP-glycosyltransferase activity; is a hexosyltransferase activity
